Kinase: PKMYT1 (protein kinase, membrane associated tyrosine/threonine 1)
Species: Homo sapiens
Database: KEA3, PIPs library
Content: binding partners predicted by PIPs

Interacting proteins (17):
PDGFRB, CDC25C, STAT5A, TEC, MCM3, STAT5B, GSTP1, LYN, STAT1, CDC7, CDC6, EEF1G, FZR1, STAM2, CDC25A, FYN, INSR
